Transcription factor: ZNF331 (zinc finger protein 331)
Species: Homo sapiens
Database: ChEA3, GTEx co-expression library
Content: the 300 genes whose expression follows the factor's most closely across GTEx samples

Co-expressed genes (300):
PRMT9, LINC00473, NR4A3, ZNF571, USP36, ZNF141, ZNF10, RANBP2, JUNB, ZDBF2, ADAMTS1, NR4A1, JOSD1, FOSL2, CHD1, ZBTB21, JUND, PGAP1, CASP9, RBKS, TSPYL2, CBARP, ZFAND5, CCNH, EOLA1,
ATP1B3, TIPARP, C11orf96, TXLNG, C17orf107, RNF122, RASD1, BTG2, TBX19, CSRNP1, NFIL3, EOLA2, EMD, SKIL, EOLA1-DT, MAFF, MIDN, GZF1, ZNF836, PER1, AFF4, POMC, DPH1, LHX3, DXO,
MEG3, DNAJC27, BCOR, ADAMTS4, LINC01115, PABIR3, SH3BP5-AS1, ARMCX4, MIR571, CHST8, POFUT2, SH3BP5, EOLA2-DT, NKX1-1, HOXA5, KDM6B, C9orf72, MEG9, INSM1, CCNL1, SEPTIN7P2, WFIKKN2, PCNX4, DDX27, FOXL2,
MBTPS1, GATA6, GADD45B, CREM, IGSF1, AKAP12, ALKAL2, GNB3, ARL5B, CHSY1, KLHL15, SNORA55, HES4, ZNF140, LETR1, MIR1179, NEUROD4, PROP1, IGSF10, TVP23C, MAT2A, COL22A1, PRL, TCEAL9, MAGED2,
PPIL4, SIX6, RNF139-DT, PHF21B, POU1F1, SEMA6A-AS1, TTC3-AS1, ERF, HAS1, PPIAP46, RGS16, PLD3, ELL2, SYTL4, ZBTB3, CTH, OR10G3, KLHL26, MDK, BAIAP3, ZNF891, CSNK1E, RHOB, RXFP3, KLF3-AS1,
ARMCX2, CEBPD, LIMS1-AS1, SMYD4, KCNE4, PLXNA3, FOXK1, LONRF2, NNAT, ALMS1P1, SDCBP2-AS1, NCOR2, FSIP2-AS1, HEYL, AVPI1, P3H3, REC8, SCML1, COL18A1-AS1, PWWP3B, MORF4L2, TMEM198, FOXL2NB, MIR7-3HG, FAM163A,
CFAP91, SLC25A25, ID2, LINC01679, CHGB, FOXO6, CCNT1, AMIGO2, GPR50-AS1, ZNF483, NAALAD2, AGO3, TMEM250, ZNF841, MAMLD1, ARFGAP1, ARHGAP36, TTC8, ADAMTS9-AS2, AFAP1-AS1, THAP2, DMBX1, PCDHB12, CRHR1, GPR3,
SMURF1, ZNF559, PCDHB9, TP53BP1, ZNF674-AS1, PCSK1N, TMEM61, SMUG1, LMX1A, USP35, C2orf66, RBP1, NR2F2-AS1, NIF3L1, FBXO16, ZNF876P, ASIC4, MIR22HG, SH3BP5L, SRSF3, APBB3, SSBP3-AS1, BTBD19, AHI1, MMP19,
MIR503HG, CACNA1D, DLK1, HFM1, ECEL1, LRP2BP, PHC1, SLC19A2, SMC5, DDX49, SPRY4, RPRM, ZBTB10, EPCIP, JMY, CH25H, RAB3B, LRCH2, ALG13, SELENOK, ZNF460, PIGA, PHF1, RASL11B, PCDHB3,
BROX, MAMDC2-AS1, HTATSF1, PEX11B, CDKN1A, SOCS3, GABARAPL1, WT1-AS, ARMCX1, SERTM1, AVPR1A, CDK9, C7, MYO15A, ARMCX3, BBS9, SAMD11, CDRT4, RTL5, METTL13, LINC01586, TASP1, AVPR1B, ZNF667, RING1,
TTC28, TRPC3, WDR45B, FOXK2, CEP126, LINC-PINT, CFAP47, DCUN1D3, KCNQ1OT1, IRS4, WDR19, SOCS2, MED18, SPACA6-AS1, KCTD20, NRG3-AS1, CGA, IRF2BPL, ESYT2, ZNF660, TMEM203, LHB, AKT3, IGFBP5, TOB2,
TUSC3, GJB7, LINC01391, PHF10, CHRNE, WHRN, NXT1, PLAGL1, SPART-AS1, RPUSD1, SNAI1, TMEM8B, NUMBL, RTEL1, PARS2, MAPK1IP1L, CNOT11, HPS6, NGF, POP4, FHL5, RPS6KA6, NAB2, PCDHB7, LDLR
